Organism: Homo sapiens
Source: Gene Ontology annotations
Aspect: biological process
Further genes annotated only to more specific terms: 551
Evidence codes: IEA electronic annotation

Genes annotated directly (2):
- DMD (dystrophin): involved in, IEA
- CORIN (corin, serine peptidase): involved in, IEA

GO term: regulation of system process
Any process that modulates the frequency, rate or extent of a system process, a multicellular organismal process carried out by any of the organs or tissues in an organ system.
Identifier: GO:0044057
Parent terms: is a regulation of multicellular organismal process
Regulates: regulates system process
Child terms with annotated genes: regulation of nervous system process (125); regulation of digestive system process (34); regulation of endocrine process (41); regulation of excretion (10); regulation of respiratory system process (9); regulation of muscle system process (258); regulation of renal system process (19); regulation of transport across blood-brain barrier (1); regulation of blood circulation (255); regulation of collecting lymphatic vessel constriction (1)
